ROS1
Homo sapiens, miEAA, miRTarBase mature

microRNAs (3):
- hsa-miR-300
- hsa-miR-33a-5p
- hsa-miR-26b-5p
